Organism: Homo sapiens
Source: ChEA3 tissue library, heart
Content: genes co-expressed with the factor in samples of this tissue

Co-expressed genes (300):
CD93, PECAM1, MYCT1, CDH5, ADGRL4, EMCN, GIMAP8, TM4SF18, FAM124B, NR5A2, GIMAP4, HMGB3P10, LRRC70, BCL6B, PRR29, PTPRB, CALCRL, RPL7P18, SEC14L1, MTND4P23, BMX, LDB2, AC007790.4, MTCYBP3, GLCE,
RP11-693N9.2, RP11-460N11.2, TM6SF1, RAC1P2, MGAT4A, FOSL1P1, MTND5P25, RP11-512F24.1, ZNF962P, CYCSP45, ECSCR, RP11-106E7.1, MTCO1P24, RPS23P8, SCOCP1, SUMO2P1, TMCC3, MTND5P14, IL6STP1, HNRNPA1P10, RHOJ, MTND4P16, CYLC2, ZNF355P, FLI1,
RP11-111F16.2, TNRC18P1, MTCYBP32, CAV1, RPL21P28, AC015688.3, AC083862.6, MTCO1P40, BNIP3P4, HNRNPA1P50, EFCAB14, HNRNPA3P10, RPL9P32, GAPDHP59, BCAP31P1, SNRPEP6, AC073109.2, FAM180B, RP11-170N16.2, RPL17P33, FOXO1, RP4-814D15.2, RP1-169K13.3, RP11-447H19.3, MTCO2P15,
HNRNPA3P11, RPL29P11, TNFSF18, RPL17P43, PRB1, MTND1P36, RP11-92K2.2, THAP12P3, HHIP, MTCO1P15, RP11-84H6.1, RPL12P2, RP13-210D15.8, THSD7A, RPS26P47, SULT1B1, GOLGA6L2, HNRNPA1P63, CACYBPP2, PSMC1P2, RPL21P120, SPATA2P1, RP11-340I6.6, HSPD1P10, EXOSC3P1,
RP11-426K3.1, SERBP1P1, RP11-456P18.2, MTATP6P15, HTR5BP, RP11-775J23.2, AC108868.3, AC083873.4, RP5-1053E7.3, NOSTRIN, YBX1P4, RP11-38C17.1, GS1-257G1.1, R3HDM2P1, APOOP5, HNRNPA1P42, MC2R, RP11-157L3.11, NHP2P2, CXADRP2, RP4-775C13.1, RPL17P44, BLZF2P, CARD8, AC003080.4,
ELK4, RP11-777J24.1, SETP4, DPRXP1, WDR82P1, RP11-548K12.1, RP11-19G24.1, VPS35P1, FREM3, PRAMEF1, DDX18P5, RPL5P9, RP11-558O12.1, RP11-2H8.4, GRAP, ARB2BP, RPS17P13, TCF4, GIMAP6, EIF5P1, KCTD9P5, HNRNPA3P12, HNRNPA1P25, RP11-18M17.1, MAPRE1P1,
FNTAP2, RP11-173A8.2, POM121L14P, SUMO1P3, EIF4EP2, RP11-305B6.1, OR7E128P, PREX2, AC009487.6, NPM1P48, PPIAP11, CFAP126, RPSAP45, DOCK9, RP11-36C20.1, YTHDC2, RPL15P20, RP11-751L19.1, TMX2-CTNND1, CASP12, AP000275.65, MPZL2, ERVFRD-3, FAM169BP, RPS3AP40,
NPM1P5, GJA1P1, ST13P19, RP11-819M15.1, HAUS6P3, OR4A7P, RPL9P7, ALDH1A1, RNF133, RP11-90H3.1, AC012513.4, APLN, AC016894.1, RP4-591B8.2, RP11-206F17.2, MAP2, RP11-566K19.12, ADGRF5P1, MTND4P13, RP11-367G18.2, GOLGA6L22, RP11-307L3.2, PDGFB, RPL5P3, TAF9BP1,
RP11-140L24.4, ZBTB8OSP1, FTH1P3, LL0XNC01-39B3.1, MTND2P26, RP11-134K13.2, CARD16, VDAC1P11, HSP90B2P, PPP1R16B, MTMR10, PALMD, RPL7P44, RP11-767L7.2, RPEP1, ADGRG4, RPL26P19, HSPA8P16, RP11-451F14.1, MCAM, RP11-54I5.1, AP000281.1, OR52B6, HMGB1P44, BMPR2,
CTC-451P13.1, MOBP, L34079.2, RPS3AP6, RP11-136F16.2, MFNG, AC090498.1, HNRNPA3P9, RP11-445J14.1, PIWIL3, AC104297.1, CLEC14A, OLA1P1, AC002310.17, RP11-411G7.2, RP11-631M21.7, RPSAP55, ESM1, HSPA8P19, CYRIA, RP1-232L22__B.1, RPL3P10, MTND6P5, METTL15P3, AC020983.5,
OR56B2, HNRNPA1P67, RP11-700P18.1, DCAF13P3, RPL23AP95, RP11-241J12.3, ROBO4, OR4A1P, RP5-933K21.2, TIGIT, ATP1B3P1, RP11-318A15.7, AC004980.10, AC078899.1, RP11-290L1.4, S1PR1, RP11-57B24.1, MTND6P3, RP11-1109M24.14, TNFSF10, RP11-488L18.1, ADAM1A, TFEC, CD9, NXPE4,
SOX7, RP11-183G22.1, RP11-280O24.3, RP11-409C19.2, ZNF705G, CD34, TREML2, NOL8P1, GAPDHP73, RP11-342F17.1, CBX3P1, PLA2G7, CHTF8P1, PRB4, TAS2R9, OR7E2P, KDR, MTND4P26, CTD-2192J16.15, SETP22, RP11-701I24.1, TACC1, RPL7AP6, PSME2P2, GS1-44D20.1

Transcription factor: ERG (ETS transcription factor ERG)
